Organism: Homo sapiens
Source: Enrichr library Orphanet Augmented 2021
Set type: genes associated with a disease
Resource: http://www.orphadata.org/

Genes (101):
ADPGK AGTRAP APH1A APMAP ARPC3 ARPC4 ATP6AP1 ATP6AP2 ATP6V0B ATP6V1B2 AUP1 BCAP31 CAP1 CAPZA1 CDC123 CDC42SE1 CKLF CLP1 CMTM6 CNBP CNOT8 CNPY3 CYB561D2 CYRIB DDOST
DDX28 DNTTIP1 DRAM2 EDEM2 ELOVL1 FTL GBA1 GET3 GLA GLE1 GMPR2 GNG10 GNPDA1 GRB2 HAUS4 HEXB IFI30 IGFLR1 IMPDH1 INTS9 LSM10 LTA4H LYSET M6PR MAPRE1
MTX1 NAGA NCSTN NXT2 PACC1 PARL PGD PGM2 PLEKHB2 POLR2G PPIH PPP1CA PPT1 PSAP PSMA1 PSMB3 PSMB4 PSMG2 RAB5IF RBM22 RGS19 RPA2 RPN1 RPS6KA1 RTF2
SCPEP1 SDCBP SEC23B SELENOF SFT2D1 SIGLEC22P SLC29A3 SLC61A1 SLC71A1 SLC71A2 SNX11 SNX17 SNX2 SPG21 SSR2 TALDO1 TKT TMBIM6 TOMM6 TOR2A TXNDC12 UBL7 UNC50 VMA22 WDR53
YIPF1

Set: CLN1 disease ORPHA:228329
